negative regulation of phosphatase activity
Homo sapiens, miEAA, miRPathDB GO Biological process mature

microRNAs (8):
- hsa-miR-126-3p
- hsa-miR-145-5p
- hsa-miR-199a-5p
- hsa-miR-300
- hsa-miR-451a
- hsa-miR-452-5p
- hsa-miR-5681a
- hsa-miR-625-3p
